Organism: Homo sapiens
Source: Enrichr library lncHUB lncRNA Co-Expression
Set type: genes whose expression correlates most with the named gene across public RNA-seq samples
Resource: https://amp.pharm.mssm.edu/lnchub/

Genes (100):
CCDC158 DACH1 VAV3 LRBA ZNF860 CYP2A7 WBP11 ZBTB41 NBPF4 MGAT4A SCUBE2 FGF14 CARTPT RERG MRPS30 LDLRAD3 XBP1 RRN3 DCDC1 AGTR1 LINC03042 TRPS1 TPRG1 CERS6 HDC
GATA3 LMX1B NKAIN1 MAGED2 CLSTN2 DCAF10 DENND1B COPG2 MALRD1 RMND1 DDHD2 PLEKHF2 ESR1 TMEM181 GRM4 NEK10 FOXA1 CPB1 PRKACB AMIGO2 NBPF6 RGS22 GASK1B ACADSB HACD3
SLC30A8 TAT TMEM26 DYNC1LI1 WWP1 FGF10 BZW1 PRLR DNAJC12 GPR26 TBC1D9 PKIB RASEF FAM241A TSPAN13 CLEC3A NUCB2 CT62 MED13L C5AR2 PIP NSD3 MGP BMPR1B TMEM25
AFF3 CCDC170 RABEP1 EEIG2 ELOVL5 HCAR1 COX6C GLCE NRIP3 LRP2 IRX5 SLC5A8 TRPA1 CCDC117 C12orf60 ITPR2 DCPH1 KDM4B NMBR PANK3 KCNE4 FSIP1 CEP15 ADAMTS15 ELAPOR1

Gene set: LINC02306
